Organism: Homo sapiens
Source: MSigDB 2026.2.Hs, Human Phenotype Ontology

Members (36):
ADAMTS15, ADAMTS3, ANGPT2, APC2, ATAD3A, CIROZ, CREBBP, DPH2, EDEM3, EP300, EZH2, FLT4, FOCAD, FRYL, KMT2D, LYN, MDFIC, MECOM, MOGS, NAA10, NSD1, PEX11B, PIEZO1, PIGL, PIGN,
PIK3CA, PTEN, SETD1A, SLC25A10, SOX18, SPECC1L, TBX1, THSD1, VEGFC, ZEB2, ZMYM2

Gene list: HP_HYDROCELE_TESTIS
Hydrocele testis. Accumulation of clear fluid in the between the layers of membrane (tunica vaginalis) surrounding the testis. [PMID:32644551]
Exact source: HP:0000034
